Organism: Macaca mulatta
Source: Gene Ontology annotations
Aspect: biological process
Evidence codes: IBA biological aspect of ancestor; IEA electronic annotation

Genes annotated directly (2):
- FBXO7 (F-box protein 7): involved in, IBA
- CAMKK2 (calcium/calmodulin dependent protein kinase kinase 2): involved in, IEA

Further genes annotated to more specific terms (16):
- AMBRA1 (autophagy and beclin 1 regulator 1)
- ATP5IF1 (ATP synthase inhibitory factor subunit 1)
- CERS1 (ceramide synthase 1)
- DELE1 (DAP3 binding cell death enhancer 1)
- EIF2AK1 (eukaryotic translation initiation factor 2 alpha kinase 1)
- HDAC6 (histone deacetylase 6)
- HK2 (hexokinase 2)
- HTT (huntingtin)
- HUWE1 (HECT, UBA and WWE domain containing E3 ubiquitin protein ligase 1)
- MUL1 (mitochondrial E3 ubiquitin protein ligase 1)
- PINK1 (PTEN induced kinase 1)
- PRKN (parkin RBR E3 ubiquitin protein ligase)
- SLC25A4 (solute carrier family 25 member 4)
- TOMM7 (translocase of outer mitochondrial membrane 7)
- UBE2A (ubiquitin conjugating enzyme E2 A)
- VPS13D (vacuolar protein sorting 13 homolog D)

GO term: positive regulation of autophagy of mitochondrion
Any process that activates or increases the frequency, rate or extent of mitochondrion degradation by autophagy.
Identifier: GO:1903599
Synonyms: up regulation of mitophagy; up-regulation of mitophagy; upregulation of mitophagy
Parent terms: is a positive regulation of autophagy; is a regulation of autophagy of mitochondrion
Regulates: positively regulates autophagy of mitochondrion
Child terms with annotated genes: positive regulation of mitophagy (17)
